Organism: Rattus norvegicus
Source: Gene Ontology annotations
Aspect: molecular function
Evidence codes: IBA biological aspect of ancestor; ISO sequence orthology; ISS sequence or structural similarity

Genes annotated directly (3):
- Ffar1 (free fatty acid receptor 1): enables, ISS; IBA; ISO
- Gpr174 (G protein-coupled receptor 174): enables, ISO
- Gpr31 (G protein-coupled receptor 31): enables, ISO

Further genes annotated to more specific terms (14):
- Gpr3 (G protein-coupled receptor 3)
- Gpr6 (G protein-coupled receptor 6)
- Lpar1 (lysophosphatidic acid receptor 1)
- Lpar2 (lysophosphatidic acid receptor 2)
- Lpar3 (lysophosphatidic acid receptor 3)
- Lpar4 (lysophosphatidic acid receptor 4)
- Lpar6 (lysophosphatidic acid receptor 6)
- S1pr1 (sphingosine-1-phosphate receptor 1)
- S1pr2 (sphingosine-1-phosphate receptor 2)
- S1pr3 (sphingosine-1-phosphate receptor 3)
- S1pr4 (sphingosine-1-phosphate receptor 4)
- S1pr5 (sphingosine-1-phosphate receptor 5)
- Sphk1 (sphingosine kinase 1)
- Sphk2 (sphingosine kinase 2)

GO term: bioactive lipid receptor activity
Combining with a bioactive lipid and transmitting the signal across the membrane by activating an associated G-protein; promotes the exchange of GDP for GTP on the alpha subunit of a heterotrimeric G-protein complex. A bioactive lipid is a lipid for which changes in lipid levels result in functional consequences in a variety of cellular processes.
Identifier: GO:0045125
Parent terms: is a G protein-coupled receptor activity
Child terms with annotated genes: sphingosine-1-phosphate receptor activity (9); lysophosphatidic acid receptor activity (5)
